lens deep outer cortex
Mus musculus, Alliance of Genome Resources curated wild-type expression

Identifier: EMAPA:38273
Parent terms: part of lens outer cortex
Aspect: anatomical structure

Genes expressed here (5):
- Aqp3 (aquaporin 3): (TS28, immunohistochemistry) PMID:38354944
- Aqp5 (aquaporin 5): (TS28, immunohistochemistry) PMID:38354944
- Mip (major intrinsic protein of lens fiber): (TS28, immunohistochemistry) PMID:38354944
- Piezo1 (piezo-type mechanosensitive ion channel component 1): (TS28, immunohistochemistry) PMID:42628829
- Piezo2 (piezo-type mechanosensitive ion channel component 2): (TS28, immunohistochemistry) PMID:42628829
